Organism: Drosophila melanogaster
Source: Alliance of Genome Resources curated wild-type expression
Further genes annotated only to more specific terms: 676

Genes expressed here (2):
- Appl (beta amyloid protein precursor-like): (larval stage, immunohistochemistry) PMID:8764652
- Burs (Bursicon): (third instar larval stage, immunohistochemistry) PMID:19118171; (third instar larval stage, in situ reporter) PMID:19118171

Structure: larval mesothoracic segment
Any mesothoracic segment of the larva.
Identifier: FBbt:00001744
Parent terms: is a mesothoracic segment; is a larval thoracic segment
Child terms with annotated genes: wing disc (660); mesothoracic leg disc (18); larval mesothoracic sensillum (1); adepithelial cell of wing disc (23); adepithelial cell of mesothoracic leg disc (1); larval mesothoracic dorsal sensory cluster (2); larval mesothoracic lateral sensory cluster (1); hypodermal muscle of mesothorax (9); larval mesothoracic neuromere (1)
